# ZNF816 (zinc finger protein 816)

Organism: Homo sapiens
Source: ChEA3 tissue library, skin
Content: genes co-expressed with the factor in samples of this tissue

Co-expressed genes (300):
SLC10A4, RP11-301M17.2, RP11-640M9.4, EEF1DP8, NUS1P3, RP11-383J24.2, RP11-428G5.1, IFNA13, H3-4, RP11-697H9.5, RP11-479O9.3, IFNA1, TAS2R5, PRELID3BP1, OFD1P4Y, RP11-156J23.1, RPSAP38, CTD-2224J9.4, AC007237.2, EIF4A1P11, RP11-450H5.3, DCAF13, LSP1P2, SHBG, SEMA3A,
RP5-935K16.2, RP4-635A23.4, RP11-488L18.3, CWC22, PGAM4P1, CTC-250P20.1, AP004290.1, PAFAH1B2, ABC7-42404400C24.1, LSM12, ENAH, SLC39A9, SRPRB, SNX6, MED7, BOLA3P1, RP11-458F8.1, RPL34P6, TAF1L, MMADHC, OFD1P7Y, RPL9P5, SNX24, STMND1, RP11-439E19.6,
RP11-597G23.1, NDUFV2, AXL, TIMM17A, SARNP, BBS12, SKIL, GCK, HMGN1P28, MIER1, PLA2G2C, RP11-118N24.2, RPL39P26, DNAJC3, POMP, RPS17P13, NDUFV2P1, ZNF567, RPS23P5, MDS2, SMIM30, RSPH10B2, TMEM33, HSPA8P7, RTRAF,
COL6A4P1, ATP5F1C, CHCHD2P5, SCFD1, CHP1, SEC31A, ZNF252P, NGF, RPL7P58, HMGN1P19, MAGOH2P, MRPL47, RP11-109N23.5, TXNDC9, SLC12A3, SNRPEP2, RP11-293K19.1, TBC1D27P, SUGT1, TMEM145, ACOXL, IFNA5, CD44, PSMA3, RP11-113D6.10,
LSM1, CTA-351J1.1, SPATA1, MIOX, ZNF225, NPIPB8, C6orf62, COMMD10, SMIM9, ZIM3, CTC-340A15.1, AC012454.4, NME6, ARHGAP42P5, RP11-560B16.5, BICC1, AL353898.1, CUL2, GCNT1P3, BCAT1, RP11-274B21.5, ZNF518B, TERB1, CH507-152C13.4, EIF2S1,
PDILT, HSCB, HADHB, SRARP, RP11-368J21.3, RP4-667H12.4, SMU1, NYAP2, RP11-556O9.4, HBS1L, EXD1, COPB2, AGMAT, SPATA31A7, CTB-167G5.6, ARHGDIG, OSTC, GP2, LCTL, PRSS40A, RPS27P25, RWDD2B, CAPZA1, TPT1P11, NDUFB3,
GTF2IP11, ARL2BPP2, RP11-809N15.3, AC016724.6, RP11-333E13.4, ACTG1P9, RP11-231P20.6, FUT6, MRPS17, COMMD8, OTOA, FAM217B, DAND5, PIWIL3, HMGN1P15, ATP6V0D2, DNAAF6, CTB-159G17.4, EIF3I, PNLIPRP1, SYNPO2L, RPS6P20, CNIH1, CACUL1, OPN1SW,
SLC15A2, DOCK5, RP11-229P13.2, EYA3, DRC8, PAPOLG, SAMD8, SRI, SNX29P2, MT1L, PSMA1, RP11-764I5.1, AC013429.5, PDCD6IPP2, RP11-476B13.2, AC009967.3, CDC123, RP11-62E14.2, ZFY, PLCB1, CTC-359D24.3, TIMM23, AC110926.4, THRAP3, POLN,
IGHVII-30-43, EIF3EP1, AC016712.1, GALK2, ACTG1P20, IFT56, CTC-487M23.8, NOS2P3, RIMKLA, CFAP263, BNIP3P10, MIA2, RP1-34B20.4, RPL5P3, STRN3, PNLIPP1, ICAM4, RP11-266I3.1, CTTN, SEC22A, RP11-72M10.4, PSMA2, LIN7C, RP11-665C16.9, AMN1,
RSPH10B, ZNF843, ZNF880, SLC30A2, PSMD12P1, TRIM61, RP11-215G15.4, AC019109.1, PHAX, KRCC1, AC010287.1, SKP1, GIPR, CWC15, YIPF5, FTLP2, DDAH1, RPL7P22, RPL7P29, USPL1, UACA, ATP1A4, MAGEB10, MEIS1, RP11-451O13.1,
RP11-346I3.2, UTP23, SEC14L4, FRG1CP, MYL12A, NPB, COLGALT1, TMC7, GSTT4, MTRES1, CTD-2024I7.1, AL049794.1, CRK, MRPL35P1, AC074019.2, SLC23A3, AP006285.1, AP006285.2, GPN1, NEK10, MRPL36, RPS10P20, RP3-454G6.2, FLJ42102, ZNF542P,
AL354828.2, ANKRD40, CAGE1, SUCLA2, GTF3C6, CTB-47B8.1, GGPS1, RP11-270M14.1, ASB18, PRDX3, RAP2C, IZUMO1, CTD-2547L16.3, PSMB5, RP11-466F5.6, LLPH, RP11-520P18.1, ACTBP14, MT1P3, THAP6, C1orf167, PSMD14, OR1AB1P, RP11-713H12.2, KCTD19
